Organism: Danio rerio
Source: FishEnrichr library GO Molecular Function 2018
Set type: genes annotated to a Gene Ontology molecular function

Genes (10):
- pik3c2b (phosphatidylinositol-4-phosphate 3-kinase, catalytic subunit type 2 beta)
- pik3ca (phosphatidylinositol-4,5-bisphosphate 3-kinase, catalytic subunit alpha)
- pik3c2a (phosphatidylinositol-4-phosphate 3-kinase, catalytic subunit type 2 alpha)
- zgc:158659 (zgc:158659)
- pik3c2g (phosphatidylinositol-4-phosphate 3-kinase catalytic subunit type 2 gamma)
- pik3cb (phosphatidylinositol-4,5-bisphosphate 3-kinase, catalytic subunit beta)
- pik3cg (phosphatidylinositol-4,5-bisphosphate 3-kinase, catalytic subunit gamma)
- si:rp71-17i16
- pik3c3 (phosphatidylinositol 3-kinase, catalytic subunit type 3)
- pik3cd (phosphatidylinositol-4,5-bisphosphate 3-kinase, catalytic subunit delta)

Set: phosphatidylinositol 3-kinase activity (GO:0035004)
